congenital fibrosis of the extraocular muscles 2
Danio rerio, Alliance of Genome Resources disease annotations

A congenital fibrosis of the extraocular muscles that is characterized by bilateral ptosis and restrictive ophthalmoplegia with the globes fixed in extreme abduction (exotropia) and that has material basis in homozygous mutation in the ARIX gene on chromosome 11q13.

Identifier: DOID:0081016
Synonyms: CFEOM2; congenital fibrosis of extraocular muscles 2; FEOM2 LOCUS
Parent terms: is a autosomal recessive disease; is a ptosis; is a congenital fibrosis of the extraocular muscles; is a Hereditary Eye Diseases
Evidence codes: IEA electronic annotation

Associated genes (1):
- phox2a (paired like homeobox 2A): implicated via orthology, IEA based on PHOX2A (Hsa)
